THRB (thyroid hormone receptor beta)
Homo sapiens, ChEA3 tissue library, pancreas

Content: genes co-expressed with the factor in samples of this tissue

Co-expressed genes (300):
SAMD12, SPATA6, ZNF652, ZNF254, AC019097.7, ZNF280B, ZNF93, PRKN, TDRD6, SYT14, WDFY3, OFD1P17, USP27X, SERAC1, GRIK2, RAD51AP1P1, ARIH1, NPAS3, ZNF257, TJP1, ATP8A2, TOX4, DPP6, IL5RA, ROR1,
ADNP, TIGIT, HS3ST3B1, AQR, CFAP144P1, LY75-CD302, TMEM65, MARVELD2, MAML3, EDA, KSR2, FBXL17, ZNF462, RPL5P14, DAAM1, EYS, ARHGEF12, SLC41A2, DCUN1D3, ZNF876P, RP11-792A8.3, FZD3, TPM4P1, GPLD1, GAB1,
KLLN, HELZ, USP44, ZNF100, CFAP53, SLITRK1, HIPK2, ABHD18, RANBP9, CACNA1A, EML6, CARMIL1, KBTBD11, FOXP2, PRPS1P2, SESTD1, SCN3A, KIAA0825, EYA1, CD47, CNOT4, INTS6, AGBL4, OTUD4P1, RAB12,
GDAP2, CTD-2538A21.1, HNRNPA3P11, ETV3, DPPA4, TMPPE, CNKSR2, TNRC6B, MIA2, PLAG1, RP11-503N18.5, DENND4A, ANKUB1, EPM2A, STAG2, PPIL6, AC017078.1, SLAIN2, SENP2, ERBB4, KIF1B, YWHAZP3, BMPR2, PDGFA, PPARA,
CRB1, SYCP1, GDF11, BROX, DR1, ZNF66, LLNLF-187D8.1, TTC39C, RBPJ, METTL24, NDUFB4P2, LCORL, REPS1, TRAPPC9, CDKL1, SDAD1P2, PALS1, RP11-548N1.1, LMO3, AKAP17BP, ZNF268, EFR3B, GRM3, RAB3C, MTRNR2L7,
RP3-341D10.1, VEZF1P1, MYO3B, FAM76A, SLC13A1, PPIAL4G, TBR1, FMR1, DMGDH, GCM1, RYBP, GPR85, RHD, WNK3, ANKS1B, BRD7P1, MYOG, SLC35G3, CDC42SE1, BCDIN3D, ZNF285, EMX2, OR8B5P, CTD-2062F14.2, WIF1,
NOVA2, RP11-354K4.1, MIR9-1HG, SCUBE1, ZNF736P11Y, MEF2A, RP13-383K5.4, RP11-43P5.1, RP3-455H14.1, RP11-1217F2.22, RPL7AP69, CDY7P, CYCSP35, CELF4, RP11-93O17.2, CTD-2299E8.1, OR2H2, SLC26A4, HMGN1P14, AC008686.1, CCNDBP1, MTND2P40, RP11-480O10.2, PRAMEF17, VN1R8P,
GNAQP1, RP5-964H19.2, TMPRSS11B, RP11-638L3.4, RP11-159K7.1, ZNF727, RP11-420K14.1, MTATP8P2, FGF8, PPP1R12BP1, RP11-113I24.1, DNAJB5P1, RP5-928E24.4, ZNF284, UBE2HP1, RPS3AP46, RP11-266E8.2, CCT8P1, SEC63P2, RP11-349N19.2, AC025263.3, GBP1P1, RP11-329N22.2, RP6-159A1.2, RAB3B,
RPGRIP1, OR7E55P, ENO4, SLC25A48, RPS5P7, CELF5, PPM1N, KRTAP5-4, TTC17, RP11-350G24.2, LARP1BP1, TCP11L1, MTHFD2P1, RP11-114M5.1, RP11-472B18.1, RPL22P18, SDHCP4, UBTFL9, FARSBP1, STAR, CTAGE12P, RP11-534I8.1, NOVA1, AC091493.1, ZNF72BP,
PDIK1L, PSMC1P3, TADA1, CTD-3233P19.8, RP11-104C4.6, CD3G, RP11-531F16.3, RP11-628J14.1, ABC7-42418200C9.1, AK6P2, RP11-307L3.2, AC004386.4, ZFP3, UBTFL11, TSSK4, MTND1P14, AC090453.1, RP5-994D16.11, ZNF723, OR7E35P, ILF2P1, FAM110D, AC015688.3, KCNN3, UBE2NL,
RP11-66N5.2, LILRA5, YWHAQP7, ARID5B, LYPD4, RP11-382J24.2, DASS-23B5.1, RP11-703I16.3, HTATSF1P1, ENPP1, MARK2P8, RNF150, EIF2S2P5, CMB9-14B22.1, MYADML, OR7E148P, ERHP1, MSX1, NIFKP4, MTND4P13, OR7E21P, IMPDH1P6, OPRK1, MTND5P21, TUBB4BP7,
RPS2P45, RNASEH2B, ZNF92P2, IFNL3P1, ODAD4, PGBD4, ATP8A2P2, APC, CT55, ZNF578, RP11-473P24.2, TSPY5P, NCOA2, AC010733.5, CCNL2P1, SHLD2P2, MKRN5P, RP11-532L16.1, PCNX2, ANKRD45, ADRB1, STXBP4, MS4A10, ZDHHC15, ALG14
